Disease: Joubert syndrome 3
Species: Homo sapiens
Database: Alliance of Genome Resources disease annotations
Description: A Joubert syndrome that has material basis in homozygous mutation in the AHI1 gene on chromosome 6q23.3.
Identifier: DOID:0110998
Synonyms: AHI1-RELATED CONDITION; JBTS3
Parent terms: is a Joubert syndrome; is a ocular motility disease; is a Muscle Hypotonia
Evidence codes: IAGP association of genotype and phenotype; IEA electronic annotation

Associated genes (1):
- AHI1 (Abelson helper integration site 1): implicated via orthology, IEA based on Ahi1 (Mmu) | implicated, IAGP PMID:15467982; IAGP PMID:15322546; IAGP PMID:26541515; 5 more
